GO term: phosphatidylcholine binding
Species: Canis lupus familiaris
Database: Gene Ontology annotations
Description: Binding to a phosphatidylcholine, a glycophospholipid in which a phosphatidyl group is esterified to the hydroxyl group of choline.
Identifier: GO:0031210
Parent terms: is a phospholipid binding; is a cation binding; is a quaternary ammonium group binding
Aspect: molecular function
Evidence codes: IBA biological aspect of ancestor; IEA electronic annotation; ISS sequence or structural similarity

Genes annotated directly (3):
- GPR119 (G protein-coupled receptor 119): enables, IEA; IBA
- JCHAIN (joining chain of multimeric IgA and IgM): contributes to, IEA
- RPE65 (retinoid isomerohydrolase RPE65): enables, ISS

Genes annotated directly: enables, IEA (15):
ABCA1 APOA2 APOA4 APOA5 CHMP2A CHMP3 GPR12 LOC119873296 PCYT1A PCYT1B PITPNM2 PITPNM3 RASGRP1 SCARB2 SERPINA5

Genes annotated directly: enables, IBA; IEA (6):
- A0A8I3PMR6
- ESYT1 (extended synaptotagmin 1)
- ESYT2 (extended synaptotagmin 2)
- ESYT3 (extended synaptotagmin 3)
- PITPNA (phosphatidylinositol transfer protein alpha)
- PITPNB (phosphatidylinositol transfer protein beta)
